# membrane

Organism: Homo sapiens
Source: Harmonizome dataset LOCATE Curated Protein Localization Annotations
Set type: cellular component
Association: protein-cellular component associations from low-throughput or high-throughput protein localization assays
Measurement: association by data aggregation

Double layer of lipid molecules that encloses all cells, and, in eukaryotes, many organelles; may be a single or double lipid bilayer; also includes associated proteins. (Gene Ontology, GO_0016020)

Genes (2585):
A4GALT, ABCA1, ABCA12, ABCA13, ABCA7, ABCB1, ABCB10, ABCB11, ABCB4, ABCB5, ABCB6, ABCB7, ABCB8, ABCC1, ABCC10, ABCC2, ABCC3, ABCC4, ABCC5, ABCC6, ABCC8, ABCC9, ABCE1, ABCG1, ABCG2,
ABCG5, ABCG8, ABRA, ACAA2, ACADVL, ACE, ACE2, ACHE, ACKR1, ACKR2, ACSL1, ACSL3, ACSL4, ACSL5, ACSL6, ACTB, ACTL6A, ACVR1B, ACVR2A, ACVR2B, ACVRL1, ADAM10, ADAM11, ADAM12, ADAM15,
ADAM17, ADAM18, ADAM19, ADAM2, ADAM21, ADAM22, ADAM28, ADAM29, ADAM33, ADAM7, ADAM8, ADAM9, ADAP1, ADAP2, ADCY1, ADCY2, ADCY3, ADCY4, ADCY5, ADCY6, ADCY7, ADCY8, ADCY9, ADCYAP1R1, ADD1,
ADD3, ADGRA2, ADGRA3, ADGRB1, ADGRB2, ADGRB3, ADGRE1, ADGRE2, ADGRE3, ADGRE5, ADGRF5, ADGRG1, ADGRG2, ADGRL1, ADGRL2, ADGRL3, ADGRL4, ADI1, ADIPOR1, ADIPOR2, ADORA1, ADORA2A, ADORA2B, ADORA3, ADRA1B,
ADRA1D, ADRA2B, ADRB1, ADRB2, ADRB3, ADRM1, AFAP1, AFDN, AFG2A, AGER, AGTR1, AGTR2, AHCYL1, AHNAK, AJAP1, AJUBA, AK1, AKAP1, AKAP12, AKAP13, AKAP17A, AKAP5, AKAP7, AKR1A1, AKT1,
AKT2, AKT3, AKTIP, ALCAM, ALDH18A1, ALG10, ALG10B, ALK, ALOX15, ALOX15B, ALOX5AP, ALPI, ALPL, AMHR2, AMIGO2, AMOT, AMOTL1, ANK1, ANK2, ANK3, ANKH, ANKRA2, ANKRD20A3P, ANPEP, ANTXR1,
ANTXR2, ANXA1, ANXA13, ANXA2, ANXA5, ANXA6, ANXA7, ANXA8, AP1G1, AP2A1, AP2A2, AP2B1, AP2M1, AP2S1, AP3B1, APBA3, APBB1, APC, APLNR, APLP1, APOM, APP, AQP1, AQP10, AQP2,
AQP3, AQP4, AQP5, AQP6, AQP7P2, AQP8, AQP9, ARAP3, AREG, ARF1, ARF4, ARF5, ARF6, ARFRP1, ARHGAP24, ARHGAP33, ARHGAP45, ARHGAP5, ARHGEF1, ARHGEF12, ARHGEF9, ARL6IP1, ARL6IP5, ARMCX2, ARPC1B,
ARR3, ARRB1, ARRB2, ART1, ART3, ART4, ARVCF, ASAH2, ASAP2, ASGR1, ASGR2, ASH1L, ASIC2, ASIC3, ASPSCR1, ASTN1, ATP10A, ATP10B, ATP10D, ATP11B, ATP12A, ATP13A4, ATP1A1, ATP1A2, ATP1A3,
ATP1A4, ATP1B1, ATP1B2, ATP1B3, ATP2B1, ATP2B2, ATP2B3, ATP2B4, ATP4A, ATP4B, ATP5F1B, ATP5IF1, ATP6AP1, ATP6AP2, ATP6V0A4, ATP6V0C, ATP6V0E1, ATP6V1A, ATP6V1E1, ATP6V1G3, ATP7A, ATP7B, ATP8B2, ATRN, ATRNL1,
AVPR1A, AVPR1B, AVPR2, AXIN1, AXL, AZU1, B3GALNT1, B4GALNT2, B4GALT1, BACE1, BACE2, BAD, BAMBI, BASP1, BCAM, BCAN, BCAR1, BCL2, BCL2L1, BCL2L10, BDKRB1, BDKRB2, BEST1, BFSP1, BFSP2,
BIN1, BLNK, BLOC1S6, BMPR1A, BMPR1B, BMPR2, BMS1P9, BNIP3, BRS3, BSCL2, BSG, BSND, BST1, BTC, BTK, BTLA, C16orf54, C1GALT1C1, C1QBP, C1QTNF1, C3AR1, CA12, CA14, CA2, CA9,
CABP1, CACNA1B, CACNA1C, CACNA1H, CACNA1I, CACNA2D1, CACNA2D2, CACNA2D3, CACNA2D4, CACNB1, CACNB2, CACNG1, CACNG2, CACNG3, CACNG4, CACNG5, CACNG6, CACNG7, CACNG8, CADM2, CADM3, CADPS, CADPS2, CALCR, CALD1,
CALM1, CALML3, CALY, CAMK1G, CAMKV, CANX, CAPN1, CAPN10, CAPN2, CAPRIN1, CARD10, CARD11, CASK, CASR, CAV1, CAV2, CAV3, CAVIN2, CBL, CCDC70, CCDC8, CCDC88A, CCKAR, CCKBR, CCL26,
CCN1, CCNB1, CCR1, CCR10, CCR3, CCR4, CCR5, CCR6, CCR7, CCR8, CCR9, CD151, CD160, CD163, CD163L1, CD180, CD19, CD1A, CD1B, CD1C, CD2, CD200, CD200R1, CD207, CD209,
CD22, CD226, CD24, CD247, CD24P4, CD27, CD274, CD276, CD28, CD300A, CD300E, CD302, CD320, CD34, CD36, CD37, CD38, CD3E, CD3G, CD4, CD40, CD44, CD46, CD47, CD48,
CD5, CD52, CD53, CD58, CD59, CD6, CD63, CD68, CD69, CD7, CD70, CD72, CD74, CD79A, CD79B, CD80, CD81, CD82, CD83, CD84, CD86, CD8A, CD8B, CD9, CD93,
CD96, CD99L2, CDC42, CDC42EP1, CDC42EP2, CDC42SE1, CDC42SE2, CDCP1, CDH1, CDH10, CDH12, CDH13, CDH15, CDH16, CDH17, CDH18, CDH19, CDH2, CDH20, CDH22, CDH23, CDH24, CDH26, CDH3, CDH4,
CDH5, CDH6, CDH7, CDH8, CDH9, CDHR1, CDHR2, CDHR5, CDON, CDR1, CDSN, CEACAM1, CEACAM4, CEACAM6, CELSR1, CELSR2, CELSR3, CERK, CERT1, CFC1, CFL1, CFTR, CHIC2, CHL1, CHN1,
CHN2, CHODL, CHP1, CHRM1, CHRM2, CHRM3, CHRM4, CHRM5, CHRNA1, CHRNA2, CHRNA3, CHRNA4, CHRNA5, CHRNA7, CHRNB1, CHRNB2, CHRNB3, CHRNB4, CHRNE, CHRNG, CHST7, CHUK, CLC, CLCA1, CLCA2,
CLCN1, CLCN3, CLCN4, CLCN5, CLCN6, CLCN7, CLCNKB, CLDN1, CLDN11, CLDN12, CLDN14, CLDN15, CLDN16, CLDN17, CLDN18, CLDN2, CLDN3, CLDN4, CLDN5, CLDN6, CLDN7, CLDN8, CLDN9, CLEC12A, CLEC1A,
CLEC1B, CLEC2B, CLEC4A, CLEC4D, CLEC4E, CLEC4F, CLEC4G, CLEC5A, CLEC6A, CLIC2, CLIC4, CLIC5, CLMP, CLN3, CLN6, CLN8, CLSTN1, CLSTN2, CLSTN3, CLTA, CLTB, CLTC, CMTM2, CMTM6, CMTM8,
CNGA1, CNGA2, CNGA4, CNGB3, CNKSR2, CNNM1, CNP, CNR1, CNR2, CNTFR, CNTN1, CNTN2, CNTN4, CNTNAP1, CNTNAP2, CNTNAP3, COL13A1, COL17A1, COLEC12, COPS5, CORIN, CORO2B, COX4I1, COX6A2, COX6C,
COX7A2, CP, CPD, CPM, CPNE6, CPT1B, CPT1C, CR1, CR2, CRAT, CRB2, CRELD1, CRHBP, CRHR1, CRHR2, CRIM1, CRK, CRLF2, CRTAP, CSF1, CSF2RB, CSF3R, CSK, CSNK1D, CSNK1G2,
CSNK2A1, CSPG4, CTAG2, CTLA4, CTNNA1, CTNNA3, CTNNB1, CTNND2, CTNS, CTSB, CTSE, CTSG, CTSS, CTTN, CUBN, CUL5, CUTA, CX3CL1, CX3CR1, CXADR, CXCL16, CXCR1, CXCR4, CXCR5, CYB5R3,
CYBA, CYSLTR1, CYSLTR2, CYTH1, CYTH2, CYTH3, DAB1, DAPK1, DAPP1, DBN1, DCBLD2, DCC, DCHS1, DCHS2, DCLK1, DCT, DDI2, DDR1, DGCR2, DGKA, DGKB, DGKD, DGKG, DGKQ, DGKZ,
DHCR24, DHODH, DHX36, DIRAS1, DIRAS2, DIRAS3, DISP1, DLG2, DLG3, DLG4, DLGAP4, DLK1, DLL1, DLL3, DLL4, DLST, DMBT1, DMTN, DNAJA4, DNAJC5, DNER, DNM3, DOCK1, DOCK2, DOCK4,
DOCK8, DOCK9, DOK1, DOK2, DOK6, DPM3, DPP10, DPP6, DRD1, DRD2, DRD3, DRD5, DRICH1, DRP2, DSC1, DSC2, DSC3, DSCAM, DSG1, DSG2, DSG3, DSG4, DSP, DST, DUOX1,
DUOX2, DUOXA1, DUSP15, DVL1, DYNC1H1, EBI3, ECI1, EDAR, EDNRB, EFNA1, EFNA2, EFNA3, EFNA4, EFNA5, EFNB1, EFNB2, EFNB3, EGF, EGFR, EHD1, EIF2B1, EIF2D, ELANE, ELF5, ELMO1,
ELMO2, ELOVL4, EMB, EMCN, EMD, EMSY, EN1, EN2, ENAH, ENG, ENO2, ENOX2, ENPP1, ENPP2, ENTPD1, ENTPD2, ENTPD3, EPB41, EPB41L1, EPB41L2, EPB41L3, EPB42, EPCAM, EPGN, EPHA2,
EPHA3, EPHA4, EPHA7, EPHA8, EPHB1, EPHB2, EPHB3, EPHB4, EPHB6, EPM2A, EPN1, EPOR, EPS15, EPS8, ERAP1, ERBB2, ERBB3, ERBB4, ERBIN, EREG, ERG28, ERLIN1, ERVW-1, ESPN, ESYT1,
EVL, EWSR1, EXOC2, EXOC3, EXOC4, EXOC7, EXOC8, EXOG, EXTL3, EZR, F11, F11R, F2R, F2RL1, F3, F5, FAAH, FADD, FAIM2, FAM234A, FAS, FAT1, FCAMR, FCAR, FCER1A,
FCER2, FCGR2A, FCGR2B, FCGR3A, FCGRT, FCRL2, FECH, FERMT2, FEZ1, FFAR1, FGD1, FGF2, FGFR1, FGFR2, FGFR3, FGFR4, FGFRL1, FHIT, FHL3, FIP1L1, FIS1, FLOT1, FLRT1, FLRT2, FLRT3,
FLT1, FLT3, FLT3LG, FLVCR1, FLVCR2, FMN1, FNDC4, FNDC5, FOLH1, FOLR1, FOLR3, FPR1, FRS2, FRS3, FRZB, FSCN1, FSHR, FURIN, FUT4, FUT5, FUT6, FXYD1, FXYD2, FXYD3, FXYD5,
FXYD6-FXYD2, FYN, FZD1, FZD2, FZD3, FZD7, FZD9, G3BP1, GAB2, GABARAP, GABBR1, GABRA1, GABRA3, GABRA4, GABRA5, GABRB1, GABRD, GABRE, GABRG1, GABRG2, GABRR1, GAK, GALNT8, GALR1, GAP43,
GASK1A, GC, GCAT, GCC2, GDA, GDAP1, GDE1, GDI2, GEM, GFRA1, GFRA2, GFRA3, GFRA4, GGH, GGT1, GGT5, GGT7, GGTLC2, GHR, GHRHR, GJA1, GJA3, GJA4, GJA5, GJA8,
GJB1, GJB2, GJB4, GJB5, GJB6, GJC1, GJD2, GJD3, GLG1, GLP1R, GLRA2, GLRA3, GLTPD2, GMFB, GMIP, GML, GNA11, GNA12, GNA14, GNA15, GNAI1, GNAI2, GNAI3, GNAL, GNAO1,
GNAQ, GNAS, GNAT1, GNAT2, GNAZ, GNB1, GNB3, GNB4, GNG10, GNG7, GNGT1, GNGT2, GNRHR, GOPC, GP1BA, GP2, GP5, GP9, GPA33, GPBAR1, GPC3, GPC4, GPC5, GPC6, GPER1,
GPM6A, GPM6B, GPNMB, GPR107, GPR12, GPR132, GPR135, GPR137B, GPR143, GPR146, GPR150, GPR155, GPR173, GPR19, GPR25, GPR26, GPR31, GPR34, GPR37, GPR4, GPR42, GPR50, GPR65, GPR68, GPR85,
GPRC5A, GPRC5B, GPRC5D, GPX5, GRB14, GRB2, GRB7, GRIA1, GRIA2, GRIA3, GRID2, GRIK1, GRIK2, GRIK3, GRIK4, GRIK5, GRIN1, GRIN2A, GRIN2B, GRK2, GRK3, GRK4, GRK5, GRK6, GRM1,
GRM2, GRM3, GRM6, GRM7, GRPR, GSTO1, GUCY1B2, GUCY2C, GUCY2D, GYPA, GYPB, GYPC, GYPE, HAS2, HAS3, HAUS1, HBEGF, HCAR3, HCK, HCN1, HCN2, HCN4, HCRTR1, HCST, HDAC11,
HDLBP, HEPH, HFE, HGF, HHATL, HHLA2, HJV, HK1, HK2, HLA-A, HLA-B, HLA-C, HLA-DMA, HLA-DMB, HLA-DOA, HLA-DPA1, HLA-DPB1, HLA-DQA1, HLA-DQA2, HLA-DQB1, HLA-DQB2, HLA-DRA, HLA-DRB1, HLA-DRB3, HLA-DRB4,
HLA-DRB5, HLA-E, HLA-F, HLA-G, HMGB1, HMMR, HNRNPM, HPCAL1, HPN, HRAS, HRH1, HRH2, HRH4, HS3ST2, HSPA4, HSPA6, HSPA9, HSPB1, HSPB8, HSPD1, HTR1A, HTR1F, HTR2A, HTR3A, HTR4,
HTR5A, HTR7, HTT, ICAM1, ICAM2, ICAM3, ICAM4, ICAM5, ICOSLG, IDE, IFITM1, IFITM3, IFNAR1, IFNAR2, IFNGR1, IFNGR2, IFNLR1, IFRD1, IGDCC3, IGDCC4, IGF1R, IGF2R, IGFBP7, IGSF1, IGSF11,
IGSF3, IGSF6, IGSF8, IKBKB, IL10RB, IL11RA, IL12RB1, IL13RA2, IL15RA, IL17RA, IL17RC, IL18RAP, IL1A, IL1RAP, IL1RAPL1, IL1RAPL2, IL20RA, IL21R, IL27RA, IL2RA, IL2RB, IL31RA, IL4R, IL5RA, IL6R,
IL6ST, IL7R, IL9R, ILK, INO80B, INPP5A, INPP5B, INPP5J, INPP5K, INSR, INSRR, INVS, IPCEF1, IRAG1, IRAK4, ISLR, ITCH, ITGA1, ITGA10, ITGA11, ITGA2, ITGA2B, ITGA3, ITGA4, ITGA5,
ITGA6, ITGA8, ITGA9, ITGAE, ITGAL, ITGAM, ITGAV, ITGAX, ITGB1, ITGB1BP2, ITGB2, ITGB3, ITGB4, ITGB5, ITGB6, ITGB8, ITM2A, ITPR2, ITPR3, ITPRID2, ITSN1, IVL, JAG1, JAG2, JAM2,
JAM3, JPH1, JPH2, JPH3, JPH4, JTB, KATNAL2, KAZN, KCNA1, KCNA10, KCNA2, KCNA3, KCNA4, KCNA5, KCNA6, KCNB1, KCNB2, KCNC2, KCNC3, KCNC4, KCND2, KCND3, KCNE1, KCNE2, KCNE3,
KCNF1, KCNG2, KCNG3, KCNG4, KCNH1, KCNH2, KCNH3, KCNH8, KCNIP2, KCNIP3, KCNJ1, KCNJ10, KCNJ11, KCNJ12, KCNJ14, KCNJ15, KCNJ16, KCNJ4, KCNJ6, KCNJ8, KCNJ9, KCNK1, KCNK13, KCNK2, KCNK5,
KCNMB1, KCNMB3, KCNMB4, KCNN1, KCNN2, KCNN3, KCNN4, KCNQ1, KCNQ2, KCNQ3, KCNQ4, KCNQ5, KCNS2, KCNT2, KCNV1, KCNV2, KDR, KIDINS220, KIF13A, KIF5A, KIR2DL3, KIR2DL4, KIR2DL5A, KIR2DS1, KIR2DS4,
KIR3DL3, KIRREL2, KISS1R, KIT, KITLG, KL, KLHL41, KLRA1P, KLRB1, KLRC1, KLRC4, KLRD1, KLRF1, KLRG1, KLRK1, KRAS, KREMEN1, KREMEN2, KRT1, KRT13, L1CAM, LAD1, LAG3, LAIR1, LALBA,
LAMA2, LAMA5, LAMC1, LAMC3, LAMP1, LAMP2, LANCL2, LAPTM4B, LAT, LBP, LCK, LCP2, LDLR, LDLRAP1, LEPR, LEPROTL1, LETM1, LGALS1, LGALS9, LGR6, LHFPL6, LIFR, LILRA4, LILRA5, LILRA6,
LILRB1, LILRB5, LIMCH1, LINGO1, LINGO2, LIPC, LIPH, LIPI, LMBR1, LMBR1L, LMTK2, LNPEP, LOC102724631, LORICRIN, LPAR2, LPAR3, LPAR5, LPL, LRIG1, LRIG2, LRP1, LRP10, LRP12, LRP1B, LRP6,
LRPAP1, LRRC25, LRRN3, LSP1, LSR, LST1, LTA, LTB, LTB4R, LTBR, LTC4S, LTK, LVRN, LY6E, LY6G5B, LY6G6D, LY6G6F, LY86, LY9, LY96, LYN, LYVE1, M6PR, MADCAM1, MADD,
MAEA, MAG, MAGED1, MAGI1, MAGI3, MAL, MALL, MAMDC2, MAN2A2, MAOB, MAP1A, MAP1B, MAP2K5, MAP3K3, MAP3K7, MAP4K2, MAPK8IP3, MAPKAP1, MAPT, MARCHF2, MARCKS, MARCKSL1, MARK2, MAST1, MBOAT2,
MBP, MC1R, MC2R, MC4R, MC5R, MCC, MCF2, MCHR1, MCHR2, MCOLN1, MCOLN3, MCUB, MDGA1, MEGF8, MELTF, MEN1, MEP1B, MERTK, MET, METTL17, MFGE8, MFN1, MFSD6, MGAM, MGST1,
MICB, MIMS1, MIP, MKLN1, MLANA, MLC1, MMD, MME, MMP14, MMP15, MMP16, MMP17, MMP2, MMP24, MMP25, MMP9, MMRN1, MOG, MPHOSPH9, MPIG6B, MPL, MPP1, MPZ, MPZL2, MR1,
MRAP, MRAS, MRC1, MRC2, MRPL28, MRPL47, MRPS15, MS4A1, MS4A2, MSMO1, MSN, MSR1, MST1R, MTDH, MTMR3, MTNR1A, MTOR, MTUS1, MTX1, MTX2, MUC1, MUC13, MUC15, MUC16, MUC4,
MUSK, MYLK, MYO10, MYO1B, MYO1C, MYO1G, MYO5C, MYOF, MYPN, NAALAD2, NAALADL1, NAGPA, NALCN, NBEA, NCAM2, NCF1, NCF2, NCF4, NCKAP1L, NCLN, NCS1, NDUFA11, NDUFA5, NDUFA6, NDUFB1,
NDUFB5, NDUFB7, NDUFV3, NECTIN2, NECTIN3, NECTIN4, NEDD4, NEDD4L, NEO1, NEU1, NEU3, NEURL1, NF2, NFAM1, NFASC, NGFR, NHERF2, NINJ2, NIPSNAP2, NKTR, NLGN1, NLGN2, NLGN3, NLGN4X, NLN,
NME1-NME2, NME2, NOS1, NOS2, NOS3, NOSTRIN, NOTCH1, NOTCH2, NOTCH3, NOTCH4, NOXO1, NPBWR1, NPBWR2, NPC1, NPC1L1, NPDC1, NPFFR2, NPHP1, NPHS1, NPHS2, NPR2, NPR3, NPSR1, NPTN, NPTX1,
NPTX2, NPTXR, NPY1R, NQO1, NR3C1, NRAS, NRBP1, NRCAM, NRDC, NRG1, NRG3, NRN1, NRP1, NRP2, NRSN2, NRXN1, NRXN2, NRXN3, NSMAF, NTM, NTNG2, NTRK1, NTRK3, NTSR1, NTSR2,
NUCLEOLIN, NUDT16L1, NUMB, NYX, OAS2, OCLN, ODC1, OIP5, OLR1, OMA1, OPA1, OPALIN, OPCML, OPN1SW, OPN3, OPN4, OPRD1, OPRK1, OPRM1, OR10A6, OR10G7, OR10J3, OR10V1, OR11A1, OR13C4,
OR13D1, OR13H1, OR1D2, OR1E2, OR1F1, OR1G1, OR1M1, OR2A4, OR2C1, OR2G2, OR2H2, OR2K2, OR2T11, OR2T8, OR2Y1, OR3A1, OR3A2, OR3A3, OR4F6, OR4N2, OR51B4, OR51B6, OR51E1, OR51F2, OR51I1,
OR51I2, OR51Q1, OR51S1, OR52A1, OR52A4P, OR52A5, OR52E4, OR52E8, OR52H1, OR52I1, OR52K1, OR52N4, OR52N5, OR56A1, OR5AN1, OR5AR1, OR5B12, OR5B2, OR5D13, OR5H6, OR6A2, OR6C1, OR6F1, OR6V1, OR7C2,
OR7G3, OR8A1, OR9G1, OSBP2, OSBPL3, OSBPL6, OSBPL7, OSCAR, OSMR, OSTM1, OTOA, OTOP1, OXT, OXTR, P2RX1, P2RX2, P2RX3, P2RX4, P2RX5, P2RX6, P2RX7, P2RY1, P2RY11, P2RY12, P2RY2,
P2RY4, P2RY8, PAFAH2, PAG1, PAK1, PAK6, PALM, PALM2AKAP2, PALS1, PALS2, PAM, PANX1, PANX3, PAPPA, PAQR7, PARD3B, PARD6B, PARVA, PARVG, PATE1, PATJ, PCDH1, PCDH10, PCDH11X, PCDH11Y,
PCDH12, PCDH15, PCDH18, PCDH7, PCDH8, PCDH9, PCDHA10, PCDHA11, PCDHA2, PCDHA4, PCDHA6, PCDHA9, PCDHAC1, PCDHB14, PCDHB16, PCDHB5, PCDHB7, PCDHB8, PCDHGA11, PCDHGA7, PCDHGC3, PDCD1, PDCD1LG2, PDE3A, PDE4A,
PDE6B, PDGFRA, PDGFRL, PDIA3, PDIA4, PDLIM5, PDPK1, PDPN, PDXDC1, PDZK1, PEBP1, PEBP4, PECAM1, PEMT, PERP, PGAP3, PGAP6, PGM5, PGRMC2, PHB1, PHEX, PHKA1, PI4K2B, PI4KB, PICALM,
PIK3C2B, PIK3C2G, PIK3CG, PIK3R1, PIK3R5, PIKFYVE, PILRA, PILRB, PIP4K2B, PIP5K1A, PIP5K1C, PKD1, PKD1L1, PKD1L2, PKD2, PKD2L1, PKD2L2, PKDREJ, PKHD1, PKHD1L1, PKN1, PKP2, PKP3, PKP4, PLA2G2F,
PLA2G5, PLA2R1, PLAU, PLAUR, PLCB1, PLCD1, PLCD3, PLCD4, PLCE1, PLCL2, PLD2, PLEK2, PLEKHA1, PLEKHO1, PLIN2, PLK3, PLLP, PLP1, PLPP1, PLPP2, PLPPR1, PLPPR4, PLVAP, PLXNA1, PLXNA2,
PLXNA3, PLXNB1, PLXNB2, PLXNB3, PMP2, PMP22, PNN, PON1, PON2, POR, POTEE, POTEG, PPFIA1, PPFIA2, PPFIA3, PPFIBP1, PPHLN1, PPIB, PPIL2, PPL, PPP1R16B, PPP1R9B, PPP2R2B, PRDX2, PREX1,
PREX2, PRIMA1, PRKCB, PRKCD, PRKCG, PRKCH, PRKCI, PRKCQ, PRKD1, PRKD2, PRKD3, PRKG2, PRKN, PRLHR, PRLR, PRNP, PROCR, PRODH2, PROM1, PROM2, PRRG2, PRRG3, PRSS21, PRSS8, PRTN3,
PSAP, PSCA, PSD4, PSEN1, PSKH1, PSMG1, PSTPIP1, PTAFR, PTCH1, PTCH2, PTEN, PTGDR, PTGER2, PTGER3, PTGER4, PTGFR, PTGFRN, PTGIS, PTGS2, PTK7, PTP4A2, PTP4A3, PTPN11, PTPN13, PTPN22,
PTPN3, PTPN4, PTPN7, PTPRA, PTPRB, PTPRC, PTPRCAP, PTPRD, PTPRE, PTPRF, PTPRG, PTPRJ, PTPRK, PTPRM, PTPRN, PTPRN2, PTPRO, PTPRR, PTPRS, PTPRT, PTPRU, PTPRZ1, PVR, PWWP2B, QSOX2,
RAB11B, RAB11FIP1, RAB11FIP2, RAB11FIP3, RAB11FIP5, RAB18, RAB23, RAB27A, RAB27B, RAB31, RAB3B, RAB3C, RAB3D, RAB4A, RAB5A, RAB5B, RAB6A, RAB8A, RAB8B, RAC2, RAF1, RALA, RALBP1, RALGDS, RALGPS2,
RAMP1, RAMP2, RAMP3, RAP1A, RAP1B, RAP1GAP, RAP2B, RAPSN, RASA1, RASA4, RASD2, RASGRF1, RASGRF2, RASGRP2, RASGRP3, RASGRP4, RC3H2, RDH12, RDH8, RDX, RECK, RET, RFNG, RFTN1, RGL3,
RGL4, RGMA, RGMB, RGS1, RGS10, RGS14, RGS16, RGS20, RGS3, RGS4, RGS5, RGS7, RGS8, RHBDL1, RHCE, RHCG, RHD, RHEB, RHO, RHOA, RHOB, RHOC, RHOF, RHOG, RHOJ,
RHOQ, RIC8A, RIMS2, RIN1, RIPOR2, RIT1, RIT2, RNASE2, RNF139, RNF144B, RNF32, RNF5, RO60, ROBO1, ROBO4, ROR1, ROR2, ROS1, RRAGA, RRAS2, RRH, RTN4, RTN4R, RTN4RL1, RTP1,
RTP4, RUFY1, RUSC1, RUVBL1, RXFP2, RXFP3, RXFP4, S100A10, S100A14, S100A7, S100A8, S100P, S1PR1, S1PR2, S1PR3, S1PR4, S1PR5, SCAMP1, SCAMP2, SCAMP3, SCARB2, SCARF1, SCFD1, SCG5, SCGN,
SCIN, SCN10A, SCN11A, SCN1A, SCN1B, SCN2A, SCN2B, SCN3A, SCN3B, SCN4A, SCN5A, SCN7A, SCNN1A, SCNN1B, SCNN1D, SCNN1G, SCP2, SCRIB, SCUBE1, SCUBE3, SCYL3, SDC1, SDC2, SDC3, SDC4,
SDCBP, SDHC, SDK1, SDK2, SECTM1, SELE, SELENBP1, SELL, SELP, SELPLG, SEMA4A, SEMA4B, SEMA4C, SEMA4F, SEMA6A, SEMA6C, SEMA6D, SEMA7A, SEPTIN2, SEPTIN3, SEPTIN5, SERINC1, SERINC3, SERPINA5, SERPINB5,
SERPINH1, SEZ6L2, SFRP4, SFTPC, SGCA, SGCB, SGCD, SGCE, SGCG, SGCZ, SGK1, SGMS1, SGMS2, SGPL1, SGSM3, SH3BGRL3, SH3KBP1, SHANK1, SHC1, SHROOM3, SIGIRR, SIGLEC1, SIGLEC11, SIGLEC15, SIGLEC6,
SIGMAR1, SIRPA, SIRPB1, SIRPG, SIT1, SKAP1, SLA, SLA2, SLAMF1, SLAMF6, SLAMF7, SLC10A1, SLC12A1, SLC12A2, SLC12A4, SLC12A5, SLC12A6, SLC12A7, SLC12A8, SLC12A9, SLC13A5, SLC14A1, SLC14A2, SLC15A1, SLC16A1,
SLC16A10, SLC16A2, SLC16A3, SLC16A4, SLC16A5, SLC16A8, SLC17A3, SLC17A4, SLC17A5, SLC18A1, SLC18A2, SLC19A1, SLC19A2, SLC19A3, SLC1A1, SLC1A2, SLC1A3, SLC1A6, SLC20A2, SLC22A12, SLC22A13, SLC22A14, SLC22A16, SLC22A2, SLC22A3,
SLC22A6, SLC22A7, SLC22A9, SLC23A1, SLC23A2, SLC24A1, SLC24A2, SLC24A4, SLC25A16, SLC25A2, SLC25A20, SLC25A21, SLC25A29, SLC25A3, SLC25A30, SLC25A35, SLC25A38P1, SLC25A4, SLC25A46, SLC25A47, SLC25A53, SLC26A1, SLC26A11, SLC26A2, SLC26A4,
SLC26A5, SLC26A6, SLC26A7, SLC26A8, SLC27A1, SLC28A1, SLC28A2, SLC29A1, SLC29A2, SLC29A4, SLC2A11, SLC2A12, SLC2A13, SLC2A2, SLC2A3, SLC2A4, SLC2A5, SLC2A6, SLC2A8, SLC2A9, SLC30A4, SLC30A5, SLC30A8, SLC31A1, SLC34A2,
SLC35B1, SLC36A1, SLC37A4, SLC38A1, SLC38A2, SLC38A3, SLC38A4, SLC39A1, SLC39A14, SLC39A2, SLC39A3, SLC39A6, SLC39A7, SLC3A1, SLC3A2, SLC40A1, SLC44A4, SLC45A2, SLC46A2, SLC49A4, SLC4A10, SLC4A3, SLC4A4, SLC4A5, SLC4A7,
SLC4A8, SLC51B, SLC52A1, SLC5A1, SLC5A2, SLC5A3, SLC5A4, SLC5A6, SLC5A7, SLC60A2, SLC67A1, SLC6A11, SLC6A12, SLC6A13, SLC6A14, SLC6A15, SLC6A16, SLC6A18, SLC6A19, SLC6A2, SLC6A20, SLC6A3, SLC6A4, SLC6A6, SLC6A7,
SLC6A8, SLC6A9, SLC7A1, SLC7A10, SLC7A11, SLC7A13, SLC7A2, SLC7A4, SLC7A7, SLC7A8, SLC8A1, SLC8A2, SLC8A3, SLC8B1, SLC9A1, SLC9A2, SLC9A3, SLC9A5, SLC9A6, SLC9A8, SLCO1A2, SLCO1B1, SLCO1B3, SLCO1C1, SLCO3A1,
SLCO4A1, SLCO4C1, SLIT2, SLIT3, SLITRK1, SLITRK3, SLITRK5, SLMAP, SMAD7, SMPD1, SMPD2, SNAP23, SNAP25, SNAP29, SNAP91, SNPH, SNX1, SNX15, SNX2, SNX5, SNX9, SOCS7, SOD3, SON, SORBS2,
SORBS3, SORCS1, SORCS2, SORCS3, SORD, SORT1, SPAG1, SPAG9, SPAM1, SPATA31H1, SPATA9, SPECC1L, SPEF2, SPINK2, SPINT1, SPINT2, SPPL2A, SPRR1A, SPRY2, SPRY3, SPTA1, SPTAN1, SPTB, SPTBN1, SQOR,
SRC, SRI, SSPN, SSTR1, SSTR2, SSTR3, SSTR4, SSTR5, SSX2IP, ST14, ST6GAL1, ST6GALNAC4, ST8SIA1, ST8SIA2, ST8SIA4, STAB1, STAMBPL1, STAP2, STARD4, STBD1, STEAP1, STEAP2, STIM1, STIM2, STOM,
STOML1, STOML2, STOML3, STON1, STON2, STRN, STT3A, STUM, STX12, STX1A, STX1B, STX2, STX3, STX4, STX6, STX8, STXBP1, STXBP2, STXBP5, STYK1, SULF1, SUSD6, SVIL, SWAP70, SYMPK,
SYNE2, SYNGR3, SYNGR4, SYNJ2, SYNPO, SYNPR, SYNRG, SYPL1, SYPL2, SYT1, SYT14, SYT16, SYT2, SYT3, SYT5, TAB2, TACR1, TACR2, TAP1, TAPBPL, TAS1R1, TAS1R2, TAS2R1, TAS2R4, TAS2R5,
TAS2R7, TAS2R8, TAS2R9, TBC1D3, TBC1D3F, TBXA2R, TCIRG1, TCL1A, TEC, TEK, TENM1, TENM3, TES, TFPI2, TGFA, TGFBR1, TGFBR2, TGFBR3, TGM2, TGOLN2, THBD, THEM4, THOP1, THSD1, THY1,
TIAM1, TIMM13, TIMM17A, TJAP1, TJP1, TJP3, TLCD3A, TLN2, TLR1, TLR10, TLR2, TLR3, TLR4, TLR6, TLR7, TLR8, TM4SF1, TM4SF4, TM4SF5, TM7SF3, TM9SF1, TM9SF3, TMC2, TMED1, TMED10,
TMEFF1, TMEM115, TMEM33, TMEM47, TMEM50A, TMEM67, TMEM8B, TMPRSS11D, TMPRSS2, TMPRSS3, TMPRSS4, TMPRSS6, TMPRSS9, TMX1, TNF, TNFRSF10B, TNFRSF10C, TNFRSF10D, TNFRSF11A, TNFRSF12A, TNFRSF13B, TNFRSF13C, TNFRSF14, TNFRSF17, TNFRSF18,
TNFRSF19, TNFRSF1A, TNFRSF21, TNFRSF25, TNFRSF8, TNFRSF9, TNFSF11, TNFSF12, TNFSF12-TNFSF13, TNFSF13, TNFSF13B, TNFSF14, TNFSF4, TNFSF8, TNFSF9, TNMD, TNS1, TOLLIP, TOMM22, TOMM34, TOMM70, TPBG, TPGS1, TPM3, TPO,
TPP2, TPR, TPSG1, TPTE, TRADD, TRAF3, TRAPPC4, TRAT1, TREH, TREM2, TREML1, TRHR, TRIM21, TRIP6, TRO, TRPA1, TRPC1, TRPC3, TRPC4, TRPC5, TRPM1, TRPM2, TRPM3, TRPM5, TRPM6,
TRPM7, TRPV1, TRPV2, TRPV3, TRPV4, TSC2, TSHR, TSPAN6, TSPAN7, TSPAN9, TSPO, TTYH2, TUB, TULP3, TXLNB, TXNDC5, TYRO3, TYROBP, UBIAD1, UBXN11, UCP3, ULBP3, UMOD, UMODL1, UNC119,
UNC5A, UNC5B, UPK1A, UPK1B, UPK3A, UPK3B, UQCRFS1, UTP4, UTRN, UTS2, UTS2R, VAMP1, VAMP2, VAMP3, VAMP5, VANGL2, VAPA, VAPB, VASN, VASP, VAV1, VCAM1, VCL, VDAC1, VEZT,
VIL1, VIPR1, VLDLR, VNN2, VNN3P, VPREB1, VPREB3, VPS11, VPS13B, VPS35, VPS37C, VPS41, VSIG10, VSIG2, VSIG4, VSIR, VSNL1, VTCN1, WASF1, WBP1, WHRN, XIRP1, XK, XPNPEP2, XPR1,
YAP1, YES1, ZAN, ZAP70, ZG16, ZKSCAN8P1, ZNRF1, ZNRF2, ZP3, ZYX

Link: http://locate.imb.uq.edu.au/searchpages/HumanGO:0016020.shtml
